GO term: cytokine precursor processing
Species: Sus scrofa
Database: Gene Ontology annotations
Description: The cleavage of a peptide bond in a precursor form of a cytokine, resulting in the mature (active) form of the cytokine.
Identifier: GO:0140447
Parent terms: is a signaling receptor ligand precursor processing; part of cytokine production
Aspect: biological process
Evidence codes: IEA electronic annotation

Genes annotated directly (2):
- ADAM17 (ADAM metallopeptidase domain 17): involved in, IEA
- FURIN (furin, paired basic amino acid cleaving enzyme): involved in, IEA
